# regulation of dendritic cell cytokine production (GO:0002730)

Organism: Mus musculus
Source: miEAA, GO Annotations indirect mature

microRNAs (15):
mmu-miR-27a-3p, mmu-miR-466b-3p, mmu-miR-124-3p, mmu-miR-203-3p, mmu-miR-466o-3p, mmu-miR-182-5p, mmu-miR-1b-5p, mmu-miR-466f-3p, mmu-miR-425-5p, mmu-miR-466c-3p, mmu-miR-466p-3p, mmu-miR-3097-5p, mmu-miR-3065-5p, mmu-miR-466m-3p, mmu-let-7e-5p
